MP:0002835 abnormal cranial suture morphology
Mus musculus, Enrichr library MGI Mammalian Phenotype 2017

Set type: genes associated with a phenotype

Genes (28):
Amer1, Ano6, Arl6, Axin2, Ctsk, Dlx5, Fgf18, Fgfr2, Fgfr3, Frem1, Gli3, Hydin, Lmna, Atr, Mmp14, Mn1, Nfix, Phex, Prkra, Rps6ka3, Runx2, Sh3pxd2b, Socs7, Sox11, Thra,
Tmco1, Tnfsf11, Zmpste24
